DNA-dependent DNA replication maintenance of fidelity (GO:0045005)
Caenorhabditis elegans, WormEnrichr library Coexpression Predicted GO Biological Process 2018

Set type: genes predicted for the term from their co-expression with genes already linked to it

Genes (196):
acly-2, ani-1, ani-2, apc-1, apc-17, apr-1, ari-1.4, aspm-1, athp-2, atl-1, atm-1, bmk-1, C17G10.1, cas-2, catp-6, cdt-2, cec-10, ced-3, cep-1, cgh-1, chl-1, cid-1, cin-4, cku-70, clk-2,
coh-3, coh-4, cpb-3, cpg-1, crml-1, cye-1, cyp-31A2, cyp-31A3, czw-1, dcr-1, dhc-1, dna-2, dog-1, drh-3, drp-1, ect-2, egg-4, egg-5, egl-45, ego-1, elli-1, elpc-1, eri-1, exo-3, F25G6.9,
F26F2.7, F52C6.3, F56D2.2, fcd-2, gex-3, gfat-2, gla-3, gld-3, glh-2, glp-1, gon-4, hcp-1, hcp-2, hcp-4, him-1, him-17, him-3, him-6, hira-1, hpr-17, hrde-1, hsr-9, htp-3, icp-1, ifet-1,
ima-1, ima-2, imb-3, immt-2, ints-1, ints-2, ipla-3, isw-1, K12D12.5, kca-1, klp-18, klp-19, let-99, lex-1, lin-5, mcm-10, mel-28, met-2, mlst-8, mre-11, mrp-4, mrp-7, msh-2, msh-5, msh-6,
mtr-4, mus-101, mut-14, mut-7, nasp-2, nmy-2, nop-1, nos-1, npp-10, npp-14, npp-15, npp-21, npp-3, npp-6, npp-8, npp-9, ntl-2.2, ocrl-1, orc-1, par-3, par-4, parg-1, parn-1, pash-1, pgap-1,
plk-1, plk-2, pms-2, pold-1, pole-1, polh-1, polq-1, prde-1, prg-1, psme-4, puf-3, puf-8, R05D3.12, rad-50, rcor-1, rga-3, rict-1, rme-2, rnp-8, rod-1, rpn-2, rrf-3, rsa-2, rtel-1, sart-3,
scc-1, scc-2, scc-3, sdha-2, sep-1, sin-3, sinh-1, smc-4, smg-8, smgl-2, snpc-1.2, spd-1, spd-2, spd-5, sqv-5, srgp-1, such-1, sun-1, T16G12.6, tat-3, tbc-2, tbcd-1, tbck-1, tim-1, top-3A,
top-3B, tpp-2, tra-2, trr-1, uba-2, ubr-5, ufd-3, usp28, vha-7, vps-18, wago-4, wee-1.3, wrn-1, xpb-1, xpd-1, xpf-1, Y57A10A.31, ZK973.1, zwl-1, zyg-12, zyg-9
